Rbpj (recombination signal binding protein for immunoglobulin kappa J region) (part 3 of 3)
Mus musculus, TFLink, small- and large-scale evidence

Targets, continued:
Rab5c, Rab5if, Rab6a, Rab7, Rab8a, Rab9, Rabac1, Rabepk, Rabgap1, Rabgap1l, Rabgef1, Rabggta, Rabggtb, Rabif, Rabl2, Rabl3, Rabl6, Rac1, Rac2, Rac3, Rack1, Rad1, Rad17, Rad18, Rad21,
Rad23a, Rad23b, Rad50, Rad51, Rad51b, Rad51c, Rad51d, Rad52, Rad54b, Rad54l, Rad54l2, Rad9a, Rad9b, Radil, Rae1, Raf1, Rag1, Rag2, Rai1, Rai14, Rala, Ralb, Ralbp1, Ralgapa1, Ralgapa2,
Ralgapb, Ralgds, Ralgps2, Raly, Ramac, Ramacl, Ramp1, Ramp3, Ran, Ranbp1, Ranbp10, Ranbp17, Ranbp2, Ranbp3, Ranbp6, Ranbp9, Rangap1, Rap1a, Rap1b, Rap1gap, Rap1gds1, Rap2a, Rap2c, Rapgef1, Rapgef2,
Rapgef3, Rapgef6, Rapgefl1, Raph1, Rara, Rarb, Rarg, Rars1, Rars2, Rasa1, Rasa2, Rasa3, Rasa4, Rasal1, Rasal2, Rasal3, Rasgef1a, Rasgrp1, Rasgrp2, Rasgrp3, Rasgrp4, Rasl10a, Rasl11a, Rasl11b, Rasl12,
Rasl2-9, Rassf1, Rassf2, Rassf4, Rassf5, Raver1, Rb1, Rb1cc1, Rbak, Rbbp4, Rbbp5, Rbbp6, Rbbp7, Rbbp8, Rbbp9, Rbck1, Rbfa, Rbfox3, Rbis, Rbks, Rbl1, Rbm12, Rbm12b2, Rbm15, Rbm15b,
Rbm17, Rbm19, Rbm22, Rbm25, Rbm26, Rbm27, Rbm3, Rbm33, Rbm34, Rbm38, Rbm39, Rbm42, Rbm43, Rbm45, Rbm46, Rbm47, Rbm48, Rbm4b, Rbm5, Rbm6, Rbm7, Rbm8a, Rbms1, Rbms2, Rbms3,
Rbmx, Rbmx2, Rbmxl1, Rbp7, Rbpj, Rbpjl, Rbpms, Rbsn, Rbx1, Rc3h1, Rc3h2, Rcan1, Rcan3, Rcbtb1, Rcbtb2, Rcc1, Rcc2, Rccd1, Rce1, Rchy1, Rcl1, Rcn1, Rcn2, Rcor1, Rcor2,
Rcsd1, Rdh10, Rdh13, Rdh14, Rdh5, Rdm1, Rdx, Recql, Recql4, Recql5, Reep3, Reep4, Reep5, Reep6, Rela, Relb, Relch, Rell1, Rell2, Relt, Reps1, Reps2, Rer1, Rere, Resf1,
Ret, Retreg2, Retreg3, Retsat, Rev1, Rev3l, Rex1bd, Rexo1, Rexo2, Rexo4, Rexo5, Rfc1, Rfc2, Rfc3, Rfc4, Rfesd, Rffl, Rfk, Rflna, Rfng, Rft1, Rftn1, Rftn2, Rfwd3, Rfx1,
Rfx2, Rfx4, Rfx5, Rfx6, Rfxank, Rfxap, Rgcc, Rgl1, Rgl2, Rgl3, Rgma, Rgp1, Rgs10, Rgs12, Rgs14, Rgs19, Rgs20, Rgs3, Rgs6, Rgs9, Rhbdd1, Rhbdd2, Rhbdd3, Rhbdf1, Rhbdf2,
Rhcg, Rhd, Rheb, Rhebl1, Rhno1, Rhoa, Rhob, Rhobtb1, Rhobtb2, Rhoc, Rhof, Rhog, Rhoh, Rhoq, Rhot1, Rhot2, Rhov, Rhpn1, Rhpn2, Ribc1, Ric8a, Ric8b, Rictor, Rida, Rif1,
Rigi, Riiad1, Rilpl1, Rilpl2, Rimbp2, Rimklb, Rin1, Rin2, Ring1, Rinl, Rint1, Riok1, Riok2, Riok3, Riox1, Riox2, Ripk1, Ripk2, Ripor1, Ripor2, Ripor3, Rit1, Rita1, Rlf, Rlim,
Rmc1, Rmdn1, Rmdn3, Rmi1, Rmnd1, Rmnd5a, Rmnd5b, Rmp64, Rnase4, Rnaseh2a, Rnaseh2b, Rnaseh2c, Rnasek, Rnasel, Rnd1, Rnd2, Rnd3, Rnf10, Rnf103, Rnf111, Rnf113a2, Rnf114, Rnf115, Rnf121, Rnf123,
Rnf126, Rnf128, Rnf139, Rnf14, Rnf141, Rnf144a, Rnf144b, Rnf145, Rnf146, Rnf149, Rnf150, Rnf157, Rnf166, Rnf167, Rnf169, Rnf170, Rnf181, Rnf183, Rnf185, Rnf187, Rnf19a, Rnf19b, Rnf2, Rnf207, Rnf215,
Rnf216, Rnf220, Rnf24, Rnf25, Rnf26, Rnf31, Rnf32, Rnf38, Rnf4, Rnf40, Rnf41, Rnf43, Rnf44, Rnf5, Rnf7, Rnf8, Rnft1, Rnft2, Rngtt, Rnh1, Rnmt, Rnpepl1, Rnps1, Ro60, Robo1,
Robo2, Robo3, Robo4, Rock1, Rock2, Rogdi, Rom1, Romo1, Ror2, Rora, Rorc, Rpa1, Rpa3, Rpain, Rpap1, Rpap2, Rpap3, Rpe, Rpe65, Rpf2, Rpgrip1, Rpgrip1l, Rpia, Rpl10, Rpl10a,
Rpl11, Rpl12, Rpl13, Rpl13a, Rpl14, Rpl15, Rpl17, Rpl18, Rpl18a, Rpl21, Rpl22, Rpl22l1, Rpl23, Rpl23a, Rpl24, Rpl26, Rpl27, Rpl27a, Rpl28, Rpl29, Rpl3, Rpl30, Rpl31, Rpl32, Rpl34,
Rpl35, Rpl36, Rpl36a, Rpl37, Rpl37a, Rpl38, Rpl39, Rpl4, Rpl41, Rpl5, Rpl6, Rpl7, Rpl7a, Rpl7l1, Rpl8, Rpl9, Rplp0, Rplp1, Rplp2, Rpn1, Rpn2, Rpp14, Rpp25, Rpp25l, Rpp30,
Rpp38, Rpp40, Rprd1a, Rprd1b, Rprd2, Rps10, Rps11, Rps12, Rps13, Rps14, Rps15, Rps15a, Rps16, Rps17, Rps19, Rps19bp1, Rps2, Rps20, Rps21, Rps23, Rps23rg1, Rps25, Rps26, Rps27, Rps27a,
Rps27l, Rps28, Rps29, Rps3, Rps3a1, Rps4x, Rps5, Rps6, Rps6ka3, Rps6ka4, Rps6ka5, Rps6ka6, Rps6kb1, Rps6kb2, Rps6kc1, Rps6kl1, Rps7, Rps8, Rptor, Rpusd1, Rpusd2, Rpusd3, Rpusd4, Rraga, Rragb,
Rragc, Rragd, Rras, Rras2, Rrbp1, Rreb1, Rrm1, Rrm2, Rrm2b, Rrn3, Rrp1, Rrp12, Rrp15, Rrp1b, Rrp36, Rrp7a, Rrp8, Rrp9, Rrs1, Rsad1, Rsbn1, Rsbn1l, Rsf1, Rsl1, Rsl1d1,
Rsl24d1, Rslcan18, Rsph3a, Rsph3b, Rsph6a, Rspry1, Rsrc1, Rsrc2, Rsrp1, Rsu1, Rtca, Rtcb, Rtel1, Rtf1, Rtf2, Rtkn2, Rtl1, Rtl5, Rtn2, Rtn3, Rtn4, Rtn4rl2, Rubcn, Rubcnl, Rufy3,
Rufy4, Rundc1, Rundc3a, Runx1t1, Rusc1, Rusc2, Rusf1, Ruvbl1, Ruvbl2, Rwdd1, Rwdd3, Rwdd4a, Rxra, Rxrb, Rxylt1, Rybp, Ryk, Ryr1, Ryr2, S100a16, S100a3, S100a6, S100g, S100pbp, S1pr1,
S1pr2, S1pr5, Saal1, Sac3d1, Sack1a, Sack1c, Sack1d, Sack1e, Sack1h, Sacm1l, Sacs, Sae1, Safb, Safb2, Sall4, Samd10, Samd12, Samd15, Samd4, Samd8, Samd9l, Samm50, Samsn1, Samtor, Sap30,
Sap30bp, Sapcd2, Sar1a, Sar1b, Saraf, Sarm1, Sarnp, Sars1, Sars2, Sart1, Sart3, Sass6, Sat1, Satb1, Satb2, Saxo2, Saxo6, Sbds, Sbf1, Sbf2, Sbk1, Sbk2, Sbno1, Sbno2, Sbpl,
Scaf1, Scaf11, Scaf4, Scaf8, Scai, Scamp1, Scamp3, Scamp4, Scamp5, Scap, Scara3, Scarb1, Scarb2, Scart1, Scel, Scfd1, Scfd2, Scg3, Scgb1c1, Scgb2b26, Scgn, Schip1, Sclt1, Scly, Scml4,
Scn1a, Scn1b, Scn2a, Scn3a, Scn3b, Scn9a, Scnm1, Scnn1g, Sco1, Sco2, Scp2, Scpep1, Scrib, Scrn2, Scrn3, Scrt1, Scrt2, Sct, Scyl2, Sdad1, Sdc1, Sdcbp, Sdccag8, Sde2, Sdf2,
Sdf4, Sdha, Sdhaf1, Sdhaf2, Sdhaf3, Sdhaf4, Sdhb, Sdhd, Sdsl, Sebox, Sec11a, Sec11c, Sec13, Sec14l1, Sec14l2, Sec16a, Sec16b, Sec22a, Sec22b, Sec22c, Sec23a, Sec23b, Sec23ip, Sec24a, Sec24c,
Sec24d, Sec31a, Sec61a1, Sec61a2, Sec61b, Sec61g, Sec62, Sec63, Secisbp2, Secisbp2l, Seh1l, Sel1l, Sel1l3, Selenbp2, Selenof, Selenoh, Selenoi, Selenok, Selenom, Selenot, Selenov, Selenow, Sell, Selplg, Sem1,
Sema3b, Sema3f, Sema4a, Sema4b, Sema4c, Sema4d, Sema4g, Sema6a, Sema6b, Sema6c, Sema7a, Senp1, Senp2, Senp3, Senp5, Senp6, Senp7, Senp8, Sephs1, Sephs2, Sepsecs, Septin1, Septin10, Septin11, Septin2,
Septin3, Septin4, Septin5, Septin6, Septin7, Septin8, Septin9, Serac1, Serbp1, Serf1, Sergef, Serhl, Serinc1, Serinc3, Serinc4, Serinc5, Serp1, Serpina1a, Serpina3f, Serpina3n, Serpinb6a, Serpinb9, Serpinb9c, Serpine2, Serpinf1,
Serpini1, Sertad1, Sertad2, Sertad3, Sertad4, Sesn1, Sesn2, Set, Setd1a, Setd1b, Setd2, Setd3, Setd5, Setd6, Setd7, Setdb2, Setx, Sez6, Sez6l2, Sf1, Sf3a1, Sf3a2, Sf3a3, Sf3b1, Sf3b2,
Sf3b3, Sf3b4, Sf3b6, Sfi1, Sfmbt1, Sfmbt2, Sfpq, Sfr1, Sfrp5, Sfswap, Sft2d1, Sft2d2, Sfxn1, Sfxn2, Sfxn3, Sfxn4, Sfxn5, Sgcb, Sgce, Sgf29, Sgk1, Sgk3, Sgms1, Sgo1, Sgpl1,
Sgpp1, Sgsm1, Sgsm2, Sgsm3, Sgta, Sgtb, Sh2b1, Sh2b3, Sh2d1a, Sh3bgr, Sh3bgrl, Sh3bgrl2, Sh3bgrl3, Sh3bp1, Sh3bp2, Sh3bp4, Sh3bp5, Sh3bp5l, Sh3gl1, Sh3glb1, Sh3glb2, Sh3kbp1, Sh3pxd2a, Sh3pxd2b, Sh3rf1,
Sh3rf3, Sh3tc1, Sh3tc2, Sh3yl1, Shank1, Shank2, Sharpin, Shb, Shc1, Shc2, Shc4, Shcbp1, Shf, Shisa5, Shisa7, Shkbp1, Shld1, Shld2, Shmt1, Shmt2, Shoc2, Shpk, Shprh, Shq1, Shroom1,
Shroom3, Shtn1, Siae, Siah1a, Siah1b, Sidt1, Sidt2, Siglec1, Sigmar1, Sik1, Sik2, Sik3, Sil1, Sim1, Sim2, Sin3a, Sinhcaf, Sipa1, Sipa1l1, Sipa1l3, Sir2l1, Siral2, Sirt1, Sirt2, Sirt3,
Sirt4, Sirt6, Sirt7, Sit1, Siva1, Six1, Six5, Six6, Ska1, Ska2, Ska3, Skap1, Skap2, Ski, Skic2, Skic3, Skic8, Skida1, Skil, Skor1, Skp1, Skp2, Sla, Sla2, Slain1,
Slain2, Slamf1, Slamf6, Slbp, Slc10a3, Slc10a7, Slc11a1, Slc11a2, Slc12a2, Slc12a4, Slc12a5, Slc12a6, Slc12a7, Slc12a8, Slc12a9, Slc14a1, Slc15a1, Slc15a4, Slc15a5, Slc16a1, Slc16a3, Slc16a5, Slc16a6, Slc16a8, Slc17a5,
Slc17a6, Slc18a2, Slc18b1, Slc19a1, Slc19a2, Slc19a3, Slc1a3, Slc1a4, Slc1a5, Slc20a1, Slc22a12, Slc22a17, Slc22a4, Slc22a5, Slc23a2, Slc25a1, Slc25a11, Slc25a12, Slc25a13, Slc25a16, Slc25a17, Slc25a19, Slc25a22, Slc25a23, Slc25a25,
Slc25a27, Slc25a28, Slc25a29, Slc25a3, Slc25a30, Slc25a32, Slc25a33, Slc25a34, Slc25a35, Slc25a36, Slc25a38, Slc25a39, Slc25a4, Slc25a40, Slc25a42, Slc25a44, Slc25a45, Slc25a46, Slc25a47, Slc25a5, Slc25a51, Slc25a53, Slc26a6, Slc26a8, Slc26a9,
Slc27a2, Slc27a3, Slc27a4, Slc27a6, Slc29a1, Slc29a2, Slc29a3, Slc29a4, Slc2a3, Slc2a4, Slc2a6, Slc2a9, Slc30a1, Slc30a3, Slc30a5, Slc30a6, Slc30a7, Slc30a9, Slc31a1, Slc32a1, Slc33a1, Slc33a2, Slc35a1, Slc35a3, Slc35a4,
Slc35a5, Slc35b1, Slc35b2, Slc35b4, Slc35c1, Slc35d2, Slc35e1, Slc35e3, Slc35e4, Slc35g1, Slc36a1, Slc37a1, Slc37a2, Slc38a1, Slc38a10, Slc38a12, Slc38a2, Slc38a3, Slc38a6, Slc38a7, Slc38a8, Slc38a9, Slc39a1, Slc39a10, Slc39a11,
Slc39a13, Slc39a14, Slc39a3, Slc39a4, Slc39a6, Slc39a7, Slc39a9, Slc3a2, Slc41a1, Slc41a3, Slc43a1, Slc43a2, Slc44a1, Slc45a4, Slc48a1, Slc49a4, Slc4a1, Slc4a11, Slc4a1ap, Slc4a2, Slc4a3, Slc4a8, Slc50a1, Slc51b, Slc52a2,
Slc52a3, Slc5a11, Slc5a3, Slc5a4a, Slc5a5, Slc5a6, Slc5a9, Slc60a2a, Slc61a1, Slc66a1, Slc66a2, Slc66a3, Slc67a1, Slc68a1, Slc68a2, Slc6a12, Slc6a19, Slc6a2, Slc6a4, Slc6a6, Slc6a9, Slc71a2, Slc72a1, Slc75a1, Slc7a1,
Slc7a10, Slc7a11, Slc7a14, Slc7a4, Slc7a5, Slc7a6, Slc7a6os, Slc7a7, Slc8a2, Slc8b1, Slc9a1, Slc9a5, Slc9a6, Slc9a8, Slc9a9, Slc9b1, Slc9b2, Slc9d1, Slco2b1, Slco3a1, Slco5a1, Slf1, Slf2, Slfn3, Slirp,
Slit2, Slit3, Slitrk1, Slk, Slmap, Slpi, Sltm, Slu7, Slx1b, Slx4, Slx4ip, Slx9, Smad1, Smad2, Smad3, Smad4, Smad5, Smad6, Smad7, Smagp, Smap2, Smarca5, Smarcal1, Smarcb1, Smarcc1,
Smarcc2, Smarcd1, Smarcd2, Smarcd3, Smarce1, Smc1a, Smc2, Smc3, Smc4, Smc5, Smc6, Smchd1, Smcr8, Smdt1, Smg1, Smg5, Smg6, Smg7, Smg8, Smg9, Smim10l1, Smim11, Smim12, Smim13, Smim14,
Smim20, Smim26, Smim29, Smim30, Smim33, Smim41, Smim5, Smim7, Smim8, Smndc1, Smo, Smox, Smpd1, Smpd2, Smpd3, Smpd4, Smtn, Smtnl2, Smu1, Smurf1, Smyd2, Smyd3, Smyd4, Smyd5, Snai3,
Snap23, Snap29, Snap47, Snap91, Snapc1, Snapc2, Snapc3, Snapc4, Snapc5, Snapin, Sncg, Snd1, Sned1, Snf8, Snhg16, Snip1, Snn, Snrnp200, Snrnp25, Snrnp27, Snrnp35, Snrnp40, Snrnp48, Snrnp70, Snrpa,
Snrpa1, Snrpb, Snrpb2, Snrpc, Snrpd1, Snrpd2, Snrpd3, Snrpe, Snrpg, Sntb2, Sntg1, Snu13, Snw1, Snx1, Snx11, Snx12, Snx13, Snx14, Snx15, Snx17, Snx18, Snx19, Snx2, Snx21, Snx22,
Snx27, Snx29, Snx33, Snx4, Snx5, Snx6, Soat2, Sobp, Socs1, Socs2, Socs3, Socs4, Socs5, Socs6, Socs7, Sod1, Sod2, Son, Sorcs1, Sorcs2, Sorl1, Sort1, Sos1, Sos2, Sowaha,
Sowahc, Sox1, Sox10, Sox12, Sox13, Sox17, Sox21, Sox4, Sox6, Sox7, Sox8, Sox9, Sp1, Sp100, Sp110, Sp140l2, Sp2, Sp3, Sp4, Spa17, Spaca6, Spag1, Spag4, Spag7, Spag9,
Sparc, Spart, Spast, Spata1, Spata13, Spata17, Spata18, Spata2, Spata20, Spata24, Spata2l, Spata31e2, Spata32, Spata6, Spata6l, Spata7, Spats1, Spats2, Spats2l, Spc24, Spc25, Spcs1, Spcs2, Spcs3, Spdef,
Spdya, Spdye4b, Specc1, Specc1l, Spef1l, Spef2, Speg, Spesp1, Spg11, Spg21, Spg7, Sphk1, Sphk2, Spi1, Spice1, Spin1, Spindoc, Spink10, Spink2, Spire2, Spmap2, Spmip7, Spmip8, Spn, Spns1,
Spo11, Spock1, Spock2, Spock3, Spon1, Spon2, Spopl, Spout1, Sppl2a, Sppl2b, Sppl3, Spr, Spred2, Spred3, Spring1, Spry1, Spry4, Spryd3, Spryd4, Spryd7, Spsb1, Spsb2, Spsb3, Spsb4, Sptan1,
Sptb, Sptbn1, Sptbn4, Sptlc2, Sptssa, Spty2d1, Sqle, Sqor, Sqstm1, Sra1, Src, Srcap, Srcin1, Srd5a1, Srd5a3, Srebf1, Srebf2, Srek1ip1, Srf, Srfbp1, Srgap1, Srgap2, Sri, Srl, Srms,
Srp14, Srp19, Srp68, Srp9, Srpk1, Srpk2, Srpra, Srprb, Srr, Srrd, Srrm1, Srrm2, Srrm3, Srrm4, Srrt, Srsf1, Srsf10, Srsf11, Srsf2, Srsf3, Srsf4, Srsf5, Srsf6, Srsf7, Srsf9,
Ss18, Ss18l2, Ssbp1, Ssbp2, Ssbp3, Ssbp4, Ssc4d, Ssh1, Ssh2, Ssmem1, Ssna1, Sspo, Ssr2, Ssr4, Ssrp1, Sstr2, Sstr5, St13, St18, St3gal2, St3gal3, St6galnac3, St6galnac4, St6galnac6, St7l,
St8sia1, St8sia2, St8sia4, Stag1, Stag2, Stag3, Stam, Stam2, Stambpl1, Stap1, Stard10, Stard3nl, Stard5, Stard6, Stard7, Stard9, Stat3, Stat5a, Stat5b, Stat6, Stau1, Steap2, Steap3, Steap4, Stil,
Stim1, Stim2, Stimate, Stip1, Stk10, Stk11, Stk24, Stk25, Stk26, Stk3, Stk32c, Stk35, Stk36, Stk38, Stk38l, Stk39, Stk4, Stk40, Stkld1, Stmn1, Stmn2, Stn1, Stom, Stoml1, Stoml2,
Ston2, Stox1, Stpg1, Stpg3, Stra6, Stra6l, Stra8, Strada, Stradb, Strap, Strbp, Strip1, Strip2, Strn3, Strn4, Stt3a, Stum, Stx11, Stx12, Stx16, Stx18, Stx1a, Stx2, Stx3, Stx4a,
Stx5a, Stx6, Stx7, Stx8, Stxbp1, Stxbp2, Stxbp4, Stxbp5, Stxbp5l, Styk1, Styx, Styxl1, Sub1, Sucla2, Suclg1, Suclg2, Suco, Suds3, Sufu, Sugct, Sugp1, Sugp2, Sugt1, Sulf1, Sulf2,
Sult1a1, Sult2b1, Sult4a1, Sult6b1, Sumf1, Sumf2, Sumo1, Sumo2, Sumo3, Sun1, Sun2, Sun3, Suox, Supt16, Supt4a, Supt5, Supt6, Supt7l, Supv3l1, Surf1, Surf2, Surf4, Surf6, Susd1, Susd3,
Susd4, Susd6, Suv39h1, Suv39h2, Svbp, Svil, Svip, Svop, Swap70, Swi5, Swsap1, Swt1, Syce1l, Sycp2, Syde1, Syde2, Syf2, Syk, Sympk, Syn2, Syncrip, Syndig1, Syndig1l, Syne2, Syne3,
Syne4, Syngap1, Syngr1, Syngr2, Syngr3, Syngr4, Synj1, Synj2, Synj2bp, Synpo, Synpo2l, Synrg, Syp, Sypl1, Sys1, Syt1, Syt11, Syt3, Syt5, Syt7, Sytl1, Syvn1, Szrd1, Szt2, Tab1,
Tab2, Tab3, Tac4, Tacc1, Tacc3, Taco1, Tacr3, Tada1, Tada2a, Tada2b, Tada3, Taf10, Taf11, Taf12, Taf15, Taf1a, Taf1b, Taf1c, Taf1d, Taf3, Taf4, Taf4b, Taf5, Taf5l, Taf6,
Taf6l, Taf7, Taf7l2, Taf8, Taf9, Tafa2, Tafa3, Tafa4, Tagln2, Tagln3, Tal1, Taldo1, Tamalin, Tamm41, Tanc1, Tanc2, Tango2, Tango6, Tank, Taok1, Taok2, Taok3, Tap1, Tap2, Tapbp,
Tapt1, Tarbp1, Tarbp2, Tardbp, Tars1, Tars2, Tas1r1, Tasor2, Tasp1, Tatdn1, Tatdn2, Tatdn3, Tax1bp1, Tax1bp3, Taz, Tbc1d1, Tbc1d10a, Tbc1d10b, Tbc1d10c, Tbc1d12, Tbc1d13, Tbc1d14, Tbc1d15, Tbc1d17, Tbc1d19,
Tbc1d2, Tbc1d22a, Tbc1d22b, Tbc1d23, Tbc1d24, Tbc1d25, Tbc1d2b, Tbc1d31, Tbc1d32, Tbc1d4, Tbc1d5, Tbc1d7, Tbc1d8b, Tbc1d9b, Tbca, Tbcc, Tbccd1, Tbcd, Tbce, Tbcel, Tbck, Tbk1, Tbl1xr1, Tbl2, Tbl3,
Tbp, Tbpl1, Tbrg4, Tbx10, Tbx18, Tbx19, Tbx2, Tbx22, Tbx5, Tbx6, Tbxa2r, Tbxas1, Tc2n, Tcaf1, Tcaf2, Tcaim, Tcea1, Tcea3, Tceanc, Tceanc2, Tcerg1, Tcerg1l, Tcf12, Tcf19, Tcf20,
Tcf21, Tcf25, Tcf3, Tcf4, Tcf7, Tcf7l2, Tchhl1, Tchp, Tcirg1, Tcl1, Tcn2, Tcp1, Tcp11, Tcp11l2, Tcta, Tcte2, Tctn3, Tdg, Tdp1, Tdp2, Tdrd3, Tdrd6, Tdrd7, Tdrd9, Tead2,
Tec, Tecpr1, Tecpr2, Tecr, Tedc1, Tedc2, Tef, Tefm, Telo2, Ten1, Tenm2, Tenm4, Tent2, Tent4a, Tent4b, Tent5a, Tent5b, Tent5c, Tent5d, Tepsin, Terf2, Terf2ip, Tert, Tesk1, Tesk2,
Tesmin, Tespa1, Tet1, Tet3, Tex10, Tex13b, Tex14, Tex2, Tex22, Tex261, Tex264, Tex30, Tex35, Tex44, Tex52, Tex9, Tfam, Tfap2e, Tfap4, Tfb2m, Tfdp1, Tfdp2, Tfe3, Tfeb, Tfg,
Tfip11, Tfpi, Tfpt, Tfr2, Tfrc, Tgds, Tgfb1, Tgfb1i1, Tgfbi, Tgfbr1, Tgfbr2, Tgfbr3, Tgfbr3l, Tgfbrap1, Tgif1, Tgif2, Tgm2, Tgs1, Tha1, Thada, Thap1, Thap11, Thap12, Thap2, Thap4,
Thap7, Thbd, Thbs3, Them4, Them6, Themis, Thg1l, Thoc1, Thoc2, Thoc2l, Thoc3, Thoc6, Thop1, Thra, Thrap3, Thsd4, Thsd7a, Thsd7b, Thtpa, Thumpd1, Thumpd2, Thumpd3, Thy1, Thyn1, Tia1,
Tial1, Tiam1, Tiam2, Ticam2, Ticrr, Tigar, Tigd2, Tigd3, Tigd5, Timcc, Timd2, Timeless, Timm10, Timm10b, Timm13, Timm17a, Timm17b, Timm21, Timm22, Timm23, Timm44, Timm50, Timm8a1, Timm8b, Timm9,
Timmdc1, Timp2, Tinagl1, Tinf2, Tiparp, Tiprl, Tirap, Tjap1, Tk1, Tkt, Tlcd1, Tlcd2, Tlcd3a, Tlcd3b, Tlcd4, Tle1, Tle3, Tle4, Tle5, Tle6, Tlk1, Tlk2, Tln1, Tlnrd1, Tlr6,
Tm2d1, Tm2d2, Tm2d3, Tm4sf1, Tm6sf1, Tm7sf2, Tm7sf3, Tm9sf1, Tm9sf2, Tm9sf3, Tm9sf4, Tma16, Tma7, Tmbim1, Tmbim4, Tmbim6, Tmc6, Tmc8, Tmcc1, Tmcc3, Tmco1, Tmco6, Tmed1, Tmed10, Tmed2,
Tmed3, Tmed4, Tmed5, Tmed7, Tmed8, Tmed9, Tmeff1, Tmem101, Tmem102, Tmem106a, Tmem106b, Tmem106c, Tmem107, Tmem109, Tmem11, Tmem115, Tmem116, Tmem120a, Tmem120b, Tmem121, Tmem121b, Tmem123, Tmem125, Tmem126b, Tmem127,
Tmem129, Tmem131, Tmem131l, Tmem132c, Tmem135, Tmem138, Tmem140, Tmem141, Tmem143, Tmem147, Tmem14c, Tmem151a, Tmem151b, Tmem154, Tmem158, Tmem160, Tmem161a, Tmem161b, Tmem163, Tmem165, Tmem167, Tmem167b, Tmem168, Tmem170, Tmem170b,
Tmem177, Tmem178b, Tmem179, Tmem179b, Tmem183a, Tmem184a, Tmem184b, Tmem184c, Tmem185a, Tmem186, Tmem191, Tmem192, Tmem198, Tmem200a, Tmem201, Tmem205, Tmem208, Tmem209, Tmem214, Tmem216, Tmem217, Tmem217b, Tmem219, Tmem220, Tmem221,
Tmem222, Tmem223, Tmem229b, Tmem230, Tmem231, Tmem232, Tmem234, Tmem240, Tmem242, Tmem243, Tmem245, Tmem248, Tmem25, Tmem256, Tmem260, Tmem263, Tmem266, Tmem267, Tmem268, Tmem270, Tmem33, Tmem35b, Tmem38a, Tmem38b, Tmem39a,
Tmem39b, Tmem40, Tmem41a, Tmem41b, Tmem42, Tmem43, Tmem44, Tmem50a, Tmem52, Tmem53, Tmem59, Tmem62, Tmem63a, Tmem63b, Tmem64, Tmem65, Tmem67, Tmem68, Tmem69, Tmem70, Tmem79, Tmem80, Tmem86a, Tmem87a, Tmem87b,
Tmem9, Tmem94, Tmem98, Tmf1, Tmod1, Tmod3, Tmpo, Tmppe, Tmprss5, Tmsb10, Tmt1a, Tmtc1, Tmub1, Tmub2, Tmx1, Tmx2, Tmx3, Tmx4, Tnfaip1, Tnfaip2, Tnfaip3, Tnfaip8, Tnfaip8l1, Tnfrsf12a, Tnfrsf13c,
Tnfrsf19, Tnfrsf1a, Tnfrsf25, Tnfrsf4, Tnfrsf8, Tnfrsf9, Tnfsf11, Tnfsf13b, Tnik, Tnip1, Tnip2, Tnk2, Tnks, Tnks2, Tnn, Tnnt1, Tnnt3, Tnpo1, Tnpo2, Tnpo3, Tnrc18, Tnrc6b, Tnrc6c, Tns1, Tns3,
Tob1, Tob2, Toe1, Togaram1, Tollip, Tom1, Tom1l2, Tomm20, Tomm22, Tomm34, Tomm40, Tomm40l, Tomm5, Tomm6, Tomm7, Tomm70a, Top1, Top1mt, Top2b, Top3a, Top3b, Topbp1, Topors, Tor1a, Tor1aip1,
Tor1aip2, Tor1b, Tor2a, Tor3a, Tor4a, Tox, Tox4, Tpbg, Tpcn1, Tpd52, Tpd52l1, Tpd52l2, Tpgs1, Tpgs2, Tph1, Tph2, Tpi1, Tpk1, Tpm1, Tpm3, Tpmt, Tpp1, Tpp2, Tppp, Tpr,
Tpra1, Tprg1l, Tprkb, Tprn, Tpst1, Tpst2, Tpt1, Tra2a, Tra2b, Trabd, Trabd2b, Tradd, Traf3, Traf3ip2, Traf4, Traf5, Traf6, Traf7, Trafd1, Traip, Traj37, Traj52, Traj53, Trak1, Trak2,
Tram1, Trap1, Trappc10, Trappc11, Trappc13, Trappc14, Trappc2, Trappc2b, Trappc2l, Trappc3, Trappc4, Trappc5, Trappc6a, Trappc6b, Trappc8, Trappc9, Trav1, Trav12-1, Trav14-1, Trav2, Trav3-1, Trbj2-1, Trbj2-2, Trbv1, Trbv12-2,
Trbv2, Trbv23, Trbv3, Trbv31, Trbv5, Trdmt1, Trex1, Trf, Trgc2, Trgv7, Triap1, Trib1, Tril, Trim11, Trim13, Trim16, Trim17, Trim2, Trim21, Trim23, Trim24, Trim25, Trim26, Trim27, Trim28,
Trim3, Trim30d, Trim34a, Trim35, Trim37, Trim39, Trim41, Trim42, Trim44, Trim45, Trim46, Trim56, Trim59, Trim6, Trim65, Trim69, Trim7, Triml2, Triobp, Trip10, Trip11, Trip12, Trip13, Trip4, Trir,
Trit1, Trmo, Trmt1, Trmt10a, Trmt10b, Trmt11, Trmt112, Trmt13, Trmt1l, Trmt2a, Trmt44, Trmt5, Trmt6, Trmt61a, Trmt9b, Trmu, Trnau1ap, Trnt1, Tro, Trp53, Trp53bp1, Trp53bp2, Trp53i11, Trp53i13, Trp53inp1,
Trp53inp2, Trp53rka, Trp53rkb, Trpc1, Trpc2, Trpc4ap, Trpm1, Trpm2, Trpm4, Trpm5, Trpm7, Trpm8, Trps1, Trpt1, Trpv2, Trrap, Trub1, Trub2, Tsc1, Tsc2, Tsc22d1, Tsc22d2, Tsc22d3, Tsc22d4, Tsen15,
Tsen2, Tsen34, Tsen54, Tsfm, Tsg101, Tsga10, Tshr, Tsku, Tsn, Tsnax, Tsnaxip1, Tspan12, Tspan13, Tspan14, Tspan15, Tspan17, Tspan18, Tspan3, Tspan4, Tspan5, Tspan6, Tspan9, Tspo, Tspo2, Tspoap1,
Tspyl2, Tspyl4, Tspyl5, Tsr1, Tsr2, Tsr3, Tssc4, Tssk6, Tst, Tstd1, Tstd2, Ttbk2, Ttc1, Ttc13, Ttc14, Ttc17, Ttc19, Ttc21a, Ttc21b, Ttc23, Ttc24, Ttc27, Ttc28, Ttc32, Ttc34,
Ttc38, Ttc39a, Ttc39b, Ttc39c, Ttc39d, Ttc4, Ttc41, Ttc5, Ttc7, Ttc7b, Ttc8, Ttc9b, Ttc9c, Ttf1, Ttf2, Tti1, Tti2, Ttk, Ttl, Ttll1, Ttll10, Ttll11, Ttll12, Ttll13, Ttll4,
Ttll5, Ttll6, Ttll8, Ttll9, Ttn, Ttpa, Ttyh1, Ttyh3, Tuba1a, Tuba1b, Tuba4a, Tubb2a, Tubb2b, Tubb3, Tubb4b, Tubb5, Tubd1, Tube1, Tubg1, Tubgcp2, Tubgcp3, Tubgcp4, Tubgcp5, Tubgcp6, Tufm,
Tuft1, Tulp1, Tulp3, Tulp4, Tunar, Tusc3, Tut1, Tut4, Tut7, Tvp23b, Twf1, Twnk, Twsg1, Txk, Txlna, Txlnb, Txlng, Txn1, Txn2, Txndc11, Txndc12, Txndc15, Txndc16, Txndc17, Txndc5,
Txndc9, Txnip, Txnl1, Txnl4a, Txnl4b, Txnrd1, Txnrd3, Tyms, Tyro3, Tyrobp, Tysnd1, Tyw1, Tyw2, Tyw3, Tyw5, Tzmp1, U2af1, U2af1l4, U2af2, U2surp, Uaca, Uap1, Uap1l1, Uba1, Uba2,
Uba3, Uba5, Uba52, Uba6, Uba7, Ubac1, Ubac2, Ubald1, Ubald2, Ubap1, Ubap1l, Ubap2, Ubap2l, Ubash3b, Ubb, Ubc, Ubd, Ube2a, Ube2b, Ube2c, Ube2d1, Ube2d2a, Ube2d3, Ube2e1, Ube2e2,
Ube2f, Ube2g1, Ube2g2, Ube2h, Ube2i, Ube2j2, Ube2k, Ube2l3, Ube2l6, Ube2m, Ube2n, Ube2o, Ube2q1, Ube2q2, Ube2r2, Ube2s, Ube2t, Ube2v1, Ube2v2, Ube2w, Ube2z, Ube3a, Ube3c, Ube4a, Ube4b,
Ubfd1, Ubiad1, Ubl3, Ubl4a, Ubl5, Ubl7, Ublcp1, Ubn1, Ubn2, Ubqln1, Ubqln2, Ubqln4, Ubr1, Ubr2, Ubr3, Ubr4, Ubr7, Ubtd1, Ubtfl1, Ubxn1, Ubxn11, Ubxn2a, Ubxn2b, Ubxn4, Ubxn6,
Ubxn7, Ubxn8, Uchl3, Uchl5, Uck1, Uck2, Uckl1, Ucp2, Uevld, Ufd1, Ufl1, Ufsp1, Ufsp2, Ugcg, Ugdh, Uggt1, Uggt2, Ugp2, Uhrf1, Uhrf2, Uimc1, Ulbp1, Ulbp3, Ulk1, Ulk2,
Ulk3, Ulk4, Umad1, Umps, Unc119, Unc119b, Unc13a, Unc13b, Unc13d, Unc45a, Unc50, Unc79, Unc80, Ung, Unk, Unkl, Upb1, Upf1, Upf2, Upf3a, Upk1a, Uprt, Uqcc1, Uqcc2, Uqcc3,
Uqcc4, Uqcc5, Uqcc6, Uqcr10, Uqcr11, Uqcrc1, Uqcrc2, Uqcrfs1, Uqcrh, Uqcrq, Urah, Urb1, Urb2, Urgcp, Uri1, Urm1, Urod, Uros, Usb1, Use1, Usf1, Usf2, Usf3, Ush1c, Ush1g,
Uso1, Usp1, Usp10, Usp12, Usp13, Usp14, Usp15, Usp16, Usp19, Usp2, Usp20, Usp21, Usp22, Usp24, Usp25, Usp28, Usp29, Usp3, Usp30, Usp31, Usp32, Usp33, Usp34, Usp35, Usp36,
Usp37, Usp38, Usp4, Usp40, Usp42, Usp43, Usp46, Usp47, Usp48, Usp49, Usp5, Usp53, Usp54, Usp6nl, Usp8, Usp9x, Uspl1, Utp11, Utp14a, Utp14b, Utp18, Utp20, Utp23, Utp25, Utp3,
Utp4, Utp6, Utrn, Uvrag, Uvssa, Uxs1, Uxt, Vac14, Vamp1, Vamp2, Vamp3, Vamp4, Vamp5, Vangl1, Vangl2, Vapb, Vars1, Vars2, Vash2, Vasp, Vat1l, Vav1, Vav2, Vav3, Vax1,
Vbp1, Vcam1, Vcan, Vcf1, Vcf2, Vcl, Vcpip1, Vcpkmt, Vdac1, Vdac2, Vdr, Vegfa, Vezf1, Vezt, Vgf, Vgll2, Vgll4, Vill, Vim, Vip, Vipas39, Virma, Vkorc1l1, Vma12, Vma21,
Vma22, Vmac, Vmn1r4, Vmp1, Vpreb1a, Vps11, Vps13a, Vps13b, Vps13c, Vps13d, Vps16, Vps18, Vps25, Vps26a, Vps26b, Vps26c, Vps28, Vps29, Vps33a, Vps33b, Vps35l, Vps36, Vps37b, Vps37d, Vps39,
Vps41, Vps45, Vps4a, Vps4b, Vps50, Vps51, Vps53, Vps54, Vps72, Vps8, Vps9d1, Vrk1, Vrk2, Vrk3, Vrtn, Vsnl1, Vta1, Vti1a, Vtn, Vwa1, Vwa3a, Vwa3b, Vwa5b1, Vwa7, Vwa8,
Vwc2, Vwc2l, Vwf, Wapl, Wars1, Wasf1, Wasf2, Wasf3, Washc1, Washc2, Washc3, Washc4, Washc5, Wasl, Wbp1, Wbp11, Wbp1l, Wbp2, Wbp2nl, Wbp4, Wdcp, Wdfy1, Wdfy2, Wdhd1, Wdpcp,
Wdr1, Wdr11, Wdr12, Wdr13, Wdr18, Wdr19, Wdr24, Wdr25, Wdr26, Wdr3, Wdr33, Wdr36, Wdr37, Wdr38, Wdr4, Wdr41, Wdr43, Wdr44, Wdr45b, Wdr46, Wdr47, Wdr48, Wdr5, Wdr53, Wdr55,
Wdr59, Wdr5b, Wdr62, Wdr7, Wdr70, Wdr73, Wdr74, Wdr75, Wdr76, Wdr77, Wdr81, Wdr82, Wdr83, Wdr83os, Wdr86, Wdr89, Wdr90, Wdr93, Wdsub1, Wdtc1, Wee1, Wee2, Wfdc10, Wfdc15b, Wfdc2,
Wfdc3, Wfs1, Whamm, Whr1, Whrn, Wif1, Wipf1, Wipf2, Wipi1, Wipi2, Wiz, Wnk1, Wnk2, Wnt10a, Wnt3, Wnt3a, Wnt5a, Wnt7a, Wnt7b, Wrap53, Wrap73, Wrn, Wrnip1, Wsb1, Wsb2,
Wscd2, Wtap, Wtip, Wwc1, Wwox, Wwp1, Xab2, Xaf1, Xbp1, Xiap, Xirp1, Xkr4, Xkr5, Xkr6, Xkr8, Xndc1, Xntrpc, Xpa, Xpc, Xpnpep1, Xpnpep3, Xpo4, Xpo5, Xpo6, Xpo7,
Xpot, Xpr1, Xrcc2, Xrcc3, Xrcc4, Xrcc5, Xrcc6, Xrn1, Xrra1, Xtbd1, Xxylt1, Xylt1, Xylt2, Yae1d1, Yaf2, Yars1, Yars2, Ybx1, Ybx2, Ydjc, Yeats2, Yeats4, Yes1, Yif1a, Yif1b,
Yipf1, Yipf2, Yipf3, Yipf4, Yipf5, Yipf6, Yjefn3, Yju2b, Ylpm1, Yme1l1, Yod1, Ypel2, Ypel3, Ypel5, Yrdc, Ythdc1, Ythdf1, Ythdf2, Ythdf3, Ywhab, Ywhag, Ywhaq, Ywhaz, Yy1, Zap70,
Zbed3, Zbed4, Zbed6, Zbp1, Zbtb11, Zbtb12, Zbtb14, Zbtb16, Zbtb17, Zbtb18, Zbtb20, Zbtb21, Zbtb22, Zbtb24, Zbtb25, Zbtb26, Zbtb3, Zbtb33, Zbtb37, Zbtb38, Zbtb39, Zbtb4, Zbtb40, Zbtb41, Zbtb42,
Zbtb43, Zbtb44, Zbtb45, Zbtb48, Zbtb49, Zbtb5, Zbtb6, Zbtb7a, Zbtb7b, Zbtb8os, Zbtb9, Zc2hc1a, Zc3h10, Zc3h11a, Zc3h12a, Zc3h12b, Zc3h13, Zc3h14, Zc3h15, Zc3h18, Zc3h3, Zc3h6, Zc3h7a, Zc3h7b, Zc3h8,
Zc3hav1, Zc3hav1l, Zc3hc1, Zc4h2, Zcchc10, Zcchc14, Zcchc17, Zcchc24, Zcchc4, Zcchc7, Zcchc8, Zcchc9, Zcrb1, Zcwpw1, Zdhhc12, Zdhhc13, Zdhhc14, Zdhhc16, Zdhhc17, Zdhhc18, Zdhhc2, Zdhhc20, Zdhhc21, Zdhhc22, Zdhhc23,
Zdhhc3, Zdhhc5, Zdhhc6, Zdhhc8, Zeb1, Zeb2, Zer1, Zfand1, Zfand2a, Zfand2b, Zfand3, Zfand5, Zfas1, Zfat, Zfc3h1, Zfhx2, Zfp1, Zfp1005, Zfp101, Zfp106, Zfp11, Zfp110, Zfp113, Zfp114, Zfp119a,
Zfp119b, Zfp12, Zfp120, Zfp14, Zfp142, Zfp143, Zfp146, Zfp148, Zfp157, Zfp160, Zfp180, Zfp184, Zfp189, Zfp207, Zfp212, Zfp213, Zfp217, Zfp219, Zfp229, Zfp235, Zfp236, Zfp239, Zfp24, Zfp248, Zfp251,
Zfp26, Zfp260, Zfp263, Zfp266, Zfp267, Zfp27, Zfp275, Zfp276, Zfp277, Zfp28, Zfp280b, Zfp280d, Zfp281, Zfp292, Zfp3, Zfp318, Zfp319, Zfp322a, Zfp334, Zfp335, Zfp341, Zfp346, Zfp35, Zfp354b, Zfp354c,
Zfp358, Zfp36, Zfp365, Zfp367, Zfp36l1, Zfp382, Zfp383, Zfp384, Zfp385c, Zfp386, Zfp395, Zfp397, Zfp398, Zfp40, Zfp407, Zfp408, Zfp41, Zfp410, Zfp414, Zfp420, Zfp422, Zfp423, Zfp426, Zfp428, Zfp429,
Zfp438, Zfp444, Zfp446, Zfp449, Zfp451, Zfp454, Zfp455, Zfp456, Zfp457, Zfp458, Zfp462, Zfp467, Zfp473, Zfp503, Zfp507, Zfp51, Zfp512, Zfp513, Zfp518a, Zfp521, Zfp523, Zfp524, Zfp526, Zfp532, Zfp54,
Zfp553, Zfp558, Zfp560, Zfp563, Zfp566, Zfp568, Zfp574, Zfp579, Zfp58, Zfp580, Zfp583, Zfp592, Zfp597, Zfp598, Zfp60, Zfp606, Zfp607b, Zfp608, Zfp609, Zfp61, Zfp617, Zfp62, Zfp622, Zfp623, Zfp628,
Zfp629, Zfp637, Zfp638, Zfp639, Zfp64, Zfp644, Zfp646, Zfp648, Zfp65, Zfp652, Zfp653, Zfp655, Zfp658, Zfp661, Zfp663, Zfp664, Zfp667, Zfp668, Zfp672, Zfp68, Zfp687, Zfp688, Zfp689, Zfp691, Zfp692,
Zfp696, Zfp7, Zfp703, Zfp704, Zfp706, Zfp707, Zfp708, Zfp709, Zfp710, Zfp712, Zfp719, Zfp729a, Zfp738, Zfp74, Zfp740, Zfp746, Zfp747, Zfp747l1, Zfp748, Zfp759, Zfp760, Zfp763, Zfp764, Zfp770, Zfp771,
Zfp773, Zfp777, Zfp786, Zfp787, Zfp788, Zfp790, Zfp791, Zfp799, Zfp800, Zfp808, Zfp81, Zfp810, Zfp82, Zfp821, Zfp830, Zfp84, Zfp846, Zfp850, Zfp865, Zfp866, Zfp87, Zfp871, Zfp874a, Zfp882, Zfp90,
Zfp91, Zfp93, Zfp932, Zfp933, Zfp935, Zfp936, Zfp937, Zfp938, Zfp94, Zfp940, Zfp942, Zfp946, Zfp949, Zfp950, Zfp951, Zfp954, Zfp956, Zfp958, Zfp959, Zfp961, Zfp963, Zfp974, Zfp976, Zfp984, Zfp988,
Zfp990, Zfp995, Zfpl1, Zfpm1, Zfr, Zfyve1, Zfyve16, Zfyve19, Zfyve21, Zfyve26, Zfyve27, Zfyve28, Zfyve9, Zg16, Zgpat, Zgrf1, Zhx1, Zhx2, Zhx3, Zic4, Zik1, Zkscan1, Zkscan14, Zkscan2, Zkscan3,
Zkscan4, Zkscan5, Zkscan6, Zkscan8, Zmat1, Zmat2, Zmat3, Zmat5, Zmiz1, Zmiz2, Zmpste24, Zmym1, Zmym3, Zmym4, Zmym6, Zmynd10, Zmynd11, Zmynd12, Zmynd15, Zmynd19, Zmynd8, Znfx1, Zng1, Znhit1, Znhit2,
Znhit3, Znhit6, Znrd2, Znrf1, Znrf2, Znrf3, Zp1, Zpbp2, Zpr1, Zranb1, Zranb2, Zranb3, Zrsr2, Zrsr2-ps1, Zscan10, Zscan12, Zscan2, Zscan20, Zscan21, Zscan22, Zscan25, Zscan26, Zscan29, Zscan5b, Zswim3,
Zswim4, Zswim5, Zswim6, Zswim7, Zswim9, Zup1, Zw10, Zwilch, Zwint, Zzef1, Zzz3
